microRNA set: resolution of meiotic recombination intermediates (GO:0000712)
Species: Homo sapiens
Database: miEAA, GO Annotations indirect mature

microRNAs (163):
hsa-miR-101-3p, hsa-miR-1207-3p, hsa-miR-122-3p, hsa-miR-1226-3p, hsa-miR-1227-3p, hsa-miR-1237-3p, hsa-miR-1237-5p, hsa-miR-124-3p, hsa-miR-1247-3p, hsa-miR-1248, hsa-miR-1290, hsa-miR-1291, hsa-miR-1293, hsa-miR-1343-3p, hsa-miR-137-3p, hsa-miR-141-5p, hsa-miR-1468-3p, hsa-miR-146a-5p, hsa-miR-155-5p, hsa-miR-181a-5p, hsa-miR-181b-5p, hsa-miR-181c-5p, hsa-miR-181d-5p, hsa-miR-182-5p, hsa-miR-185-3p,
hsa-miR-186-5p, hsa-miR-192-5p, hsa-miR-193b-3p, hsa-miR-1976, hsa-miR-19a-3p, hsa-miR-19b-3p, hsa-miR-203a-3p, hsa-miR-21-5p, hsa-miR-215-5p, hsa-miR-218-5p, hsa-miR-221-5p, hsa-miR-25-3p, hsa-miR-25-5p, hsa-miR-2681-5p, hsa-miR-26b-5p, hsa-miR-299-5p, hsa-miR-29b-2-5p, hsa-miR-3074-5p, hsa-miR-3120-3p, hsa-miR-3124-3p, hsa-miR-3127-3p, hsa-miR-3127-5p, hsa-miR-3163, hsa-miR-3180-5p, hsa-miR-3187-3p,
hsa-miR-32-5p, hsa-miR-328-3p, hsa-miR-329-3p, hsa-miR-335-5p, hsa-miR-340-5p, hsa-miR-3614-3p, hsa-miR-3616-5p, hsa-miR-362-3p, hsa-miR-363-3p, hsa-miR-3668, hsa-miR-367-3p, hsa-miR-377-5p, hsa-miR-3908, hsa-miR-3934-3p, hsa-miR-4252, hsa-miR-4262, hsa-miR-4263, hsa-miR-4268, hsa-miR-4269, hsa-miR-4427, hsa-miR-4448, hsa-miR-4483, hsa-miR-4488, hsa-miR-4499, hsa-miR-450b-3p,
hsa-miR-4514, hsa-miR-4524b-3p, hsa-miR-4529-5p, hsa-miR-4537, hsa-miR-455-3p, hsa-miR-455-5p, hsa-miR-4645-3p, hsa-miR-4691-5p, hsa-miR-4692, hsa-miR-4697-5p, hsa-miR-4722-3p, hsa-miR-4724-5p, hsa-miR-4742-5p, hsa-miR-4756-3p, hsa-miR-4766-5p, hsa-miR-4795-5p, hsa-miR-4803, hsa-miR-495-3p, hsa-miR-5002-3p, hsa-miR-5088-3p, hsa-miR-5089-5p, hsa-miR-5186, hsa-miR-519a-3p, hsa-miR-519b-3p, hsa-miR-519c-3p,
hsa-miR-520d-5p, hsa-miR-524-5p, hsa-miR-548a-3p, hsa-miR-548aj-5p, hsa-miR-548ar-3p, hsa-miR-548aw, hsa-miR-548az-3p, hsa-miR-548e-3p, hsa-miR-548f-3p, hsa-miR-548f-5p, hsa-miR-548g-5p, hsa-miR-548x-5p, hsa-miR-550b-2-5p, hsa-miR-551b-5p, hsa-miR-5582-3p, hsa-miR-5589-3p, hsa-miR-561-3p, hsa-miR-5688, hsa-miR-573, hsa-miR-580-3p, hsa-miR-580-5p, hsa-miR-6072, hsa-miR-6086, hsa-miR-624-5p, hsa-miR-6499-3p,
hsa-miR-6512-3p, hsa-miR-6513-5p, hsa-miR-6516-5p, hsa-miR-658, hsa-miR-659-3p, hsa-miR-6715b-5p, hsa-miR-6720-5p, hsa-miR-6727-3p, hsa-miR-6728-5p, hsa-miR-6747-3p, hsa-miR-6749-3p, hsa-miR-6756-3p, hsa-miR-6762-3p, hsa-miR-6772-3p, hsa-miR-6775-3p, hsa-miR-6783-3p, hsa-miR-6792-3p, hsa-miR-6823-5p, hsa-miR-6829-5p, hsa-miR-6846-5p, hsa-miR-6848-5p, hsa-miR-6849-3p, hsa-miR-6851-3p, hsa-miR-6854-5p, hsa-miR-6891-3p,
hsa-miR-7-1-3p, hsa-miR-7-2-3p, hsa-miR-7-5p, hsa-miR-708-5p, hsa-miR-7152-5p, hsa-miR-744-5p, hsa-miR-769-3p, hsa-miR-8073, hsa-miR-8485, hsa-miR-873-3p, hsa-miR-889-3p, hsa-miR-92a-3p, hsa-miR-92b-3p
